# Cebpb (CCAAT/enhancer binding protein beta) (part 5 of 5)

Organism: Mus musculus
Source: TFLink, small- and large-scale evidence

Targets, continued:
Smc4 Smc5 Smc6 Smchd1 Smco1 Smco2 Smco3 Smco4 Smcr8 Smdt1 Smg1 Smg5 Smg6 Smg7 Smg8 Smg9 Smim1 Smim10l1 Smim10l2a Smim11 Smim12 Smim13 Smim14 Smim17 Smim19
Smim20 Smim22 Smim23 Smim26 Smim29 Smim3 Smim30 Smim33 Smim35 Smim41 Smim43 Smim45 Smim5 Smim7 Smim8 Smlr1 Smn1 Smndc1 Smo Smoc2 Smok2a Smok2b Smok3a Smok3b Smox
Smpd1 Smpd2 Smpd3 Smpd4 Smpd5 Smpdl3a Smpdl3b Smpx Sms Smtn Smtnl1 Smtnl2 Smu1 Smug1 Smurf1 Smurf2 Smyd1 Smyd2 Smyd3 Smyd4 Smyd5 Snai1 Snai2 Snai3 Snap23
Snap25 Snap29 Snap47 Snap91 Snapc1 Snapc2 Snapc3 Snapc4 Snapc5 Snapin Snca Sncaip Sncb Sncg Snd1 Sned1 Snf8 Snhg11 Snhg16 Snip1 Snn Snorc Snph Snrk Snrnp200
Snrnp25 Snrnp27 Snrnp35 Snrnp40 Snrnp48 Snrnp70 Snrpa Snrpa1 Snrpb Snrpb2 Snrpc Snrpd1 Snrpd2 Snrpd3 Snrpe Snrpf Snrpg Snrpn Snta1 Sntb1 Sntb2 Sntg1 Sntg2 Sntn Snu13
Snupn Snurf Snw1 Snx1 Snx10 Snx11 Snx12 Snx13 Snx14 Snx15 Snx16 Snx17 Snx18 Snx19 Snx2 Snx20 Snx21 Snx22 Snx24 Snx25 Snx27 Snx29 Snx3 Snx30 Snx31
Snx32 Snx33 Snx4 Snx5 Snx6 Snx7 Snx8 Snx9 Soat1 Soat2 Sobp Socs1 Socs2 Socs3 Socs4 Socs5 Socs6 Socs7 Sod1 Sod2 Sod3 Sofu1 Sohlh1 Sohlh2 Son
Sorbs1 Sorbs2 Sorbs3 Sorcs1 Sorcs2 Sord Sorl1 Sort1 Sos1 Sos2 Sowaha Sowahb Sowahc Sowahd Sox11 Sox12 Sox13 Sox15 Sox17 Sox21 Sox4 Sox5 Sox6 Sox7 Sox8
Sox9 Sp1 Sp100 Sp140 Sp140l1 Sp140l2 Sp2 Sp3 Sp4 Sp5 Sp6 Sp7 Sp8 Sp9 Spa17 Spaar Spaca3 Spaca6 Spaca7 Spaca7b Spaca9 Spag1 Spag11 Spag16 Spag17
Spag4 Spag5 Spag6 Spag7 Spag8 Spag9 Spanxn4 Sparc Sparcl1 Spart Spast Spata1 Spata13 Spata16 Spata17 Spata18 Spata19 Spata2 Spata20 Spata24 Spata2l Spata3 Spata31 Spata31d1d Spata31d1e
Spata31e2 Spata31e5 Spata31f3 Spata32 Spata33 Spata4 Spata45 Spata46 Spata6 Spata6l Spata7 Spata9 Spatc1 Spatc1l Spats1 Spats2 Spats2l Spc24 Spc25 Spcs1 Spcs2 Spcs3 Spdl1 Spdya Spdye4a
Spdye4b Spdye4c Specc1 Specc1l Speer2 Speer4c1 Speer4c2 Speer4e2 Spef1 Spef1l Spef2 Speg Spem1 Spesp1 Spg11 Spg21 Spg7 Sphk1 Sphk2 Sphkap Spi1 Spib Spic Spice1 Spidr
Spin1 Spin2c Spin4 Spindoc Spink1 Spink10 Spink12 Spink13 Spink14 Spink2 Spink4 Spink5 Spink8 Spinkl Spint1 Spint2 Spint3 Spint5 Spire1 Spire2 Spmap2 Spmap2l Spmip1 Spmip10 Spmip11
Spmip2 Spmip6 Spmip7 Spmip8 Spn Spns1 Spns2 Spns3 Spo11 Spock2 Spon1 Spon2 Spop Spopl Spout1 Spp1 Spp2 Sppl2a Sppl2b Sppl2c Sppl3 Spr Spred1 Spred2 Spred3
Spring1 Sprn Sprr1a Sprr1b Sprr2e Sprr2f Sprr2i Sprr2j-ps Sprr2k Sprr3 Sprr4 Sprtn Spry1 Spry2 Spry4 Spryd3 Spryd4 Spryd7 Spsb1 Spsb2 Spsb3 Spsb4 Spta1 Sptan1 Sptb
Sptbn1 Sptbn2 Sptbn4 Sptlc1 Sptlc2 Sptssa Sptssb Spty2d1 Spx Spz1 Sqle Sqor Sqstm1 Sra1 Srarp Srbd1 Src Srcap Srcin1 Srd5a1 Srd5a3 Srebf1 Srebf2 Srek1ip1 Srf
Srfbp1 Srgap1 Srgap2 Srgap3 Srgn Sri Srl Srm Srms Srp14 Srp19 Srp68 Srp72 Srp9 Srpk1 Srpk2 Srpra Srprb Srpx Srpx2 Srr Srrd Srrm1 Srrm2 Srrm3
Srrm4 Srrt Srsf1 Srsf10 Srsf11 Srsf12 Srsf2 Srsf3 Srsf4 Srsf5 Srsf6 Srsf7 Srsf9 Srxn1 Ss18 Ss18l1 Ss18l2 Ssb Ssbp1 Ssbp2 Ssbp3 Ssbp4 Ssc4d Ssc5d Ssh1
Ssh2 Ssh3 Ssmem1 Ssna1 Sspn Sspo Ssr1 Ssr2 Ssr3 Ssr4 Ssrp1 Sst Sstr1 Sstr2 Sstr3 Sstr4 Sstr5 Ssu2 Ssu72 Ssx2ip St13 St14 St18 St3gal1 St3gal2
St3gal3 St3gal4 St3gal5 St3gal6 St6gal1 St6gal2 St6galnac2 St6galnac3 St6galnac4 St6galnac5 St6galnac6 St7 St7l St8sia1 St8sia3 St8sia4 St8sia5 St8sia6 Stab1 Stab2 Stac Stac2 Stac3 Stag1 Stag2
Stag3 Stam Stam2 Stambp Stambpl1 Stap1 Stap2 Star Stard10 Stard13 Stard3 Stard3nl Stard4 Stard5 Stard6 Stard7 Stard8 Stard9 Stat3 Stat5a Stat5b Stat6 Stau1 Stau2 Stbd1
Stc1 Stc2 Steap1 Steap2 Steap3 Steap4 Stfa1 Stfa2 Stfa2l1 Stfa3 Stil Stim1 Stim2 Stimate Sting1 Stip1 Stk10 Stk11 Stk11ip Stk16 Stk17b Stk24 Stk25 Stk26 Stk3
Stk31 Stk32a Stk32b Stk32c Stk33 Stk35 Stk36 Stk38 Stk38l Stk39 Stk4 Stk40 Stkld1 Stmn1 Stmn2 Stmn4 Stmnd1 Stn1 Stom Stoml1 Stoml2 Stoml3 Ston1 Ston2 Stox1
Stox2 Stpg1 Stpg2 Stpg4 Stra6 Stra6l Strada Stradb Strap Strbp Strc Strip1 Strip2 Strn Strn3 Strn4 Stt3a Stt3b Stub1 Stum Stx11 Stx12 Stx16 Stx17 Stx18
Stx19 Stx1a Stx1b Stx2 Stx3 Stx4a Stx5a Stx6 Stx7 Stx8 Stxbp1 Stxbp2 Stxbp3 Stxbp4 Stxbp5 Stxbp5l Stxbp6 Styk1 Styx Styxl1 Styxl2 Sub1 Sucla2 Suclg1 Suclg2
Sucnr1 Suco Suds3 Sufu Sugct Sugp1 Sugp2 Sugt1 Sulf1 Sulf2 Sult1a1 Sult1b1 Sult1c1 Sult1c2 Sult1d1 Sult1e1 Sult2a1 Sult2a2 Sult2a3 Sult2a4 Sult2a5 Sult2a7 Sult2a8 Sult2b1 Sult5a1
Sult6b1 Sult6b2 Sumf1 Sumf2 Sumo1 Sumo2 Sumo3 Sun1 Sun2 Sun3 Sun5 Suox Supt16 Supt20 Supt3 Supt4a Supt5 Supt6 Supt7l Supv3l1 Surf1 Surf2 Surf4 Surf6 Susd1
Susd2 Susd3 Susd4 Susd5 Susd6 Suv39h1 Suv39h2 Suz12 Sv2a Sv2b Sv2c Sval2 Svbp Svep1 Svil Svip Svop Svopl Svs3a Svs5 Swap70 Swi5 Swsap1 Swt1 Syap1
Sybu Syce1 Syce1l Syce2 Syce3 Sycn Sycp1 Sycp2 Sycp2l Syde1 Syde2 Syf2 Syk Sympk Syn1 Syn3 Syna Syncrip Syndig1 Syndig1l Syne1 Syne2 Syne3 Syne4 Syngap1
Syngr1 Syngr2 Syngr3 Syngr4 Synj1 Synj2 Synj2bp Synm Synpo Synpo2 Synpo2l Synpr Synrg Syp Sypl1 Sypl2 Sys1 Syt1 Syt11 Syt12 Syt13 Syt14 Syt15 Syt17 Syt2
Syt3 Syt4 Syt5 Syt6 Syt7 Syt8 Syt9 Sytl1 Sytl2 Sytl3 Sytl5 Syvn1 Szrd1 Szt2 Taar1 Taar2 Taar4 Taar5 Taar6 Taar7d Tab1 Tab2 Tab3 Tac1 Tac4
Tacc1 Tacc2 Tacc3 Taco1 Tacr1 Tacr2 Tacstd2 Tada1 Tada2a Tada2b Tada3 Taf1 Taf10 Taf11 Taf12 Taf13 Taf15 Taf1a Taf1b Taf1c Taf1d Taf3 Taf4 Taf4b Taf5
Taf5l Taf6 Taf6l Taf7 Taf7l2 Taf8 Taf9 Taf9b Tafa1 Tafa2 Tafa3 Tafa4 Tafa5 Tagap Tagap1 Tagln Tagln2 Tagln3 Tal1 Tal2 Taldo1 Tamalin Tamm41 Tanc1 Tanc2
Tango2 Tango6 Tank Taok1 Taok2 Taok3 Tap1 Tap2 Tapbp Tapbpl Tapt1 Tarbp1 Tarbp2 Tardbp Tarm1 Tars1 Tars2 Tars3 Tas1r1 Tas2r104 Tas2r105 Tas2r113 Tas2r125 Tas2r134 Tas2r135
Tas2r138 Tas2r143 Tas2r16 Tas2r4 Tas2r40 Tas2r41 Tasl2 Tasor Tasor2 Tasp1 Tat Tatdn1 Tatdn2 Tatdn3 Tax1bp1 Tax1bp3 Taz Tbata Tbc1d1 Tbc1d10a Tbc1d10b Tbc1d10c Tbc1d12 Tbc1d13 Tbc1d14
Tbc1d15 Tbc1d16 Tbc1d17 Tbc1d19 Tbc1d2 Tbc1d20 Tbc1d21 Tbc1d22a Tbc1d22b Tbc1d23 Tbc1d24 Tbc1d25 Tbc1d2b Tbc1d30 Tbc1d31 Tbc1d32 Tbc1d4 Tbc1d5 Tbc1d7 Tbc1d8 Tbc1d8b Tbc1d9 Tbc1d9b Tbca Tbcb
Tbcc Tbccd1 Tbcd Tbce Tbcel Tbck Tbk1 Tbkbp1 Tbl1x Tbl1xr1 Tbl2 Tbl3 Tbp Tbpl1 Tbr1 Tbrg1 Tbrg4 Tbx10 Tbx15 Tbx18 Tbx19 Tbx2 Tbx20 Tbx21 Tbx3
Tbx4 Tbx5 Tbx6 Tbxas1 Tc2n Tcaf1 Tcaf2 Tcaf3 Tcaim Tcam1 Tcea1 Tcea2 Tcea3 Tceal1 Tceal3 Tceal8 Tceal9 Tceanc Tceanc2 Tcerg1 Tcerg1l Tcf12 Tcf19 Tcf20 Tcf21
Tcf24 Tcf25 Tcf3 Tcf4 Tcf7 Tcf7l2 Tchp Tcim Tcirg1 Tcl1 Tcl1b1 Tcl1b2 Tcl1b5 Tcn2 Tcof1 Tcp1 Tcp10c Tcp11 Tcp11l1 Tcp11l2 Tcstv6a Tcta Tcte2 Tcte3 Tctn1
Tctn3 Tdg Tdh Tdo2 Tdp1 Tdp2 Tdpoz2 Tdrd1 Tdrd12 Tdrd3 Tdrd5 Tdrd6 Tdrd7 Tdrd9 Tdrkh Tdrp Tead2 Tead3 Tec Tecpr1 Tecpr2 Tecr Tecta Tectb Tedc1
Tedc2 Teddm1a Teddm1b Teddm2 Tef Tefm Tek Tekt1 Tekt2 Tekt5 Tektl1 Telo2 Ten1 Tenm2 Tenm3 Tenm4 Tent2 Tent4a Tent4b Tent5a Tent5b Tent5c Tent5d Tep1 Tepsin
Terb1 Terb2 Terf1 Terf2 Terf2ip Tert Tes Tesc Tescl Tesk1 Tesk2 Tesl1 Tesmin Tespa1 Tet1 Tet2 Tet3 Tex10 Tex12 Tex13b Tex14 Tex15 Tex19.1 Tex19.2 Tex2
Tex22 Tex26 Tex261 Tex264 Tex29 Tex30 Tex35 Tex38 Tex44 Tex46 Tex47 Tex48 Tex50 Tex55 Tex9 Tfam Tfap2b Tfap2c Tfap2e Tfap4 Tfb1m Tfb2m Tfcp2 Tfcp2l1 Tfdp1
Tfdp2 Tfe3 Tfeb Tfec Tff1 Tff3 Tfg Tfip11 Tfpi Tfpi2 Tfpt Tfr2 Tfrc Tg Tgds Tgfa Tgfb1 Tgfb1i1 Tgfb2 Tgfb3 Tgfbi Tgfbr1 Tgfbr2 Tgfbr3 Tgfbr3l
Tgfbrap1 Tgif1 Tgif2 Tgm1 Tgm2 Tgm3 Tgm4 Tgm5 Tgm6 Tgm7 Tgoln1 Tgs1 Tgtp1 Tgtp2 Th Tha1 Thada Thap1 Thap11 Thap12 Thap2 Thap3 Thap4 Thap7 Thbd
Thbs1 Thbs2 Thbs3 Thbs4 Them4 Them5 Them6 Them7 Themis Themis2 Thg1l Thnsl1 Thnsl2 Thoc1 Thoc2 Thoc2l Thoc3 Thoc6 Thoc7 Thop1 Thpo Thra Thrap3 Thrb Thsd1
Thsd4 Thsd7a Thsd7b Thtpa Thumpd1 Thumpd2 Thumpd3 Thy1 Thyn1 Tia1 Tial1 Tiam1 Tiam2 Ticam1 Ticam2 Ticrr Tie1 Tifa Tifab Tigar Tigd2 Tigd3 Tigd4 Tigd5 Tigit
Timcc Timd2 Timd4 Timd5 Timeless Timm10 Timm10b Timm13 Timm17a Timm17b Timm21 Timm22 Timm23 Timm44 Timm50 Timm8a1 Timm8b Timm9 Timmdc1 Timp1 Timp2 Timp3 Timp4 Tinagl1 Tinf2
Tiparp Tipin Tiprl Tirap Tjap1 Tjp1 Tjp2 Tjp3 Tk1 Tk2 Tkfc Tkt Tktl2 Tlcd1 Tlcd2 Tlcd3a Tlcd3b Tlcd4 Tlcd5 Tldc2 Tle1 Tle2 Tle3 Tle4 Tle5
Tle6 Tle7 Tlk1 Tlk2 Tll1 Tll2 Tln1 Tln2 Tlnrd1 Tlr1 Tlr11 Tlr12 Tlr13 Tlr2 Tlr3 Tlr4 Tlr5 Tlr6 Tlr7 Tlr8 Tlr9 Tlx2 Tm2d1 Tm2d2 Tm2d3
Tm4sf1 Tm4sf19 Tm4sf4 Tm4sf5 Tm6sf1 Tm6sf2 Tm7sf2 Tm7sf3 Tm9sf1 Tm9sf2 Tm9sf3 Tm9sf4 Tm9sf5 Tma16 Tma7 Tmbim1 Tmbim4 Tmbim6 Tmbim7 Tmc1 Tmc3 Tmc4 Tmc5 Tmc6 Tmc7
Tmc8 Tmcc1 Tmcc2 Tmcc3 Tmco1 Tmco2 Tmco4 Tmco5a Tmco6 Tmed1 Tmed10 Tmed2 Tmed3 Tmed4 Tmed5 Tmed6 Tmed7 Tmed8 Tmed9 Tmeff1 Tmeff2 Tmem100 Tmem101 Tmem106a Tmem106b
Tmem106c Tmem107 Tmem108 Tmem109 Tmem11 Tmem115 Tmem116 Tmem117 Tmem119 Tmem120a Tmem120b Tmem121 Tmem121b Tmem123 Tmem125 Tmem126a Tmem126b Tmem127 Tmem128 Tmem129 Tmem130 Tmem131 Tmem131l Tmem132a Tmem132b
Tmem132c Tmem132d Tmem132e Tmem135 Tmem138 Tmem140 Tmem141 Tmem143 Tmem144 Tmem145 Tmem147 Tmem14a Tmem14c Tmem150a Tmem150b Tmem150c Tmem151a Tmem151b Tmem154 Tmem156 Tmem158 Tmem160 Tmem161a Tmem161b Tmem163
Tmem164 Tmem165 Tmem167 Tmem167b Tmem168 Tmem169 Tmem170 Tmem170b Tmem171 Tmem174 Tmem175 Tmem176a Tmem176b Tmem177 Tmem178 Tmem178b Tmem179 Tmem179b Tmem18 Tmem182 Tmem183a Tmem184a Tmem184b Tmem184c Tmem185a
Tmem185b Tmem186 Tmem19 Tmem190 Tmem191 Tmem192 Tmem196 Tmem198 Tmem198b Tmem200a Tmem200b Tmem200c Tmem201 Tmem202 Tmem203 Tmem204 Tmem205 Tmem208 Tmem209 Tmem210 Tmem212 Tmem213 Tmem214 Tmem215 Tmem216
Tmem217 Tmem217b Tmem218 Tmem219 Tmem220 Tmem221 Tmem222 Tmem223 Tmem229a Tmem229b Tmem230 Tmem231 Tmem232 Tmem234 Tmem235 Tmem236 Tmem237 Tmem238 Tmem240 Tmem242 Tmem243 Tmem245 Tmem247 Tmem248 Tmem25
Tmem253 Tmem255a Tmem256 Tmem258 Tmem259 Tmem26 Tmem260 Tmem263 Tmem265 Tmem266 Tmem267 Tmem268 Tmem269 Tmem270 Tmem271rt Tmem273 Tmem33 Tmem35b Tmem37 Tmem38a Tmem38b Tmem39a Tmem39b Tmem40 Tmem41a
Tmem41b Tmem42 Tmem43 Tmem44 Tmem45a Tmem45a2 Tmem47 Tmem50a Tmem50b Tmem51 Tmem52b Tmem53 Tmem59 Tmem59l Tmem60 Tmem62 Tmem63a Tmem63b Tmem63c Tmem64 Tmem65 Tmem67 Tmem68 Tmem69 Tmem70
Tmem71 Tmem74 Tmem74b Tmem79 Tmem80 Tmem82 Tmem86a Tmem86b Tmem87a Tmem87b Tmem89 Tmem8b Tmem9 Tmem91 Tmem94 Tmem95 Tmem97 Tmem98 Tmem9b Tmf1 Tmie Tmigd1 Tmigd3 Tmod1 Tmod2
Tmod3 Tmod4 Tmpo Tmppe Tmprss11a Tmprss11c Tmprss11d Tmprss11f Tmprss11g Tmprss12 Tmprss13 Tmprss2 Tmprss3 Tmprss4 Tmprss5 Tmprss6 Tmprss7 Tmprss9 Tmsb10 Tmsb4x Tmt1a Tmt1a3 Tmt1b Tmtc1 Tmtc2
Tmtc3 Tmtc4 Tmub1 Tmub2 Tmx1 Tmx2 Tmx3 Tmx4 Tnc Tnf Tnfaip1 Tnfaip2 Tnfaip3 Tnfaip6 Tnfaip8 Tnfaip8l1 Tnfaip8l2 Tnfaip8l3 Tnfrsf10b Tnfrsf11a Tnfrsf11b Tnfrsf12a Tnfrsf13b Tnfrsf13c Tnfrsf14
Tnfrsf17 Tnfrsf18 Tnfrsf19 Tnfrsf1a Tnfrsf1b Tnfrsf21 Tnfrsf22 Tnfrsf23 Tnfrsf25 Tnfrsf26 Tnfrsf4 Tnfrsf8 Tnfrsf9 Tnfsf10 Tnfsf12 Tnfsf13 Tnfsf13b Tnfsf14 Tnfsf18 Tnfsf4 Tnfsf8 Tnfsf9 Tnfsfm13 Tnik Tnip1
Tnip2 Tnip3 Tnk1 Tnk2 Tnks Tnks2 Tnn Tnnc1 Tnni1 Tnni2 Tnni3 Tnni3k Tnnt1 Tnnt2 Tnnt3 Tnp1 Tnp2 Tnpo1 Tnpo2 Tnpo3 Tnr Tnrc18 Tnrc6a Tnrc6b Tnrc6c
Tns1 Tns2 Tns3 Tns4 Tnxb Tob1 Tob2 Toe1 Togaram1 Togaram2 Tollip Tom1 Tom1l1 Tom1l2 Tomm20 Tomm22 Tomm34 Tomm40 Tomm40l Tomm5 Tomm6 Tomm7 Tomm70a Tomt Top1
Top1mt Top2a Top2b Top3a Top3b Top6bl Topbp1 Topors Toporsl Tor1a Tor1aip1 Tor1aip2 Tor1b Tor2a Tor3a Tor4a Tox Tox2 Tox4 Tp63 Tpbg Tpbpa Tpcn1 Tpcn2 Tpd52
Tpd52l1 Tpd52l2 Tpgs1 Tpgs2 Tph1 Tph2 Tpi1 Tpk1 Tpm1 Tpm2 Tpm3 Tpm3-rs7 Tpm4 Tpmt Tpo Tpp1 Tpp2 Tppp Tppp2 Tppp3 Tpr Tpra1 Tprg1 Tprg1l Tprkb
Tprn Tpsab1 Tpsb2 Tpsg1 Tpst1 Tpst2 Tpt1 Tpte Tpx2 Tra2a Tra2b Trabd Trabd2b Trac Tradd Traf1 Traf2 Traf3 Traf3ip2 Traf3ip3 Traf4 Traf5 Traf6 Traf7 Trafd1
Traip Traj11 Traj16 Traj17 Traj21 Traj23 Traj27 Traj28 Traj29 Traj30 Traj31 Traj32 Traj33 Traj35 Traj37 Traj40 Traj41 Traj42 Traj45 Traj46 Traj47 Traj56 Traj57 Traj58 Trak1
Trak2 Tram1 Tram2 Trank1 Trap1 Trap1a Trappc1 Trappc10 Trappc11 Trappc12 Trappc13 Trappc14 Trappc2 Trappc2b Trappc2l Trappc3 Trappc3l Trappc4 Trappc5 Trappc6a Trappc6b Trappc8 Trappc9 Trarg1 Trat1
Trav1 Trav12-2 Trav12-3 Trav13-2 Trav13n-4 Trav14-3 Trav16 Trav16d-dv11 Trav17 Trav2 Trav23 Trav4-4-dv10 Trav5-1 Trav6-3 Trav6-7-dv9 Trav7-2 Trav8n-2 Trbc1 Trbc2 Trbj1-1 Trbj1-2 Trbj1-5 Trbj1-6 Trbj1-7 Trbj2-1
Trbj2-2 Trbj2-3 Trbj2-4 Trbv1 Trbv12-1 Trbv12-2 Trbv13-1 Trbv13-3 Trbv14 Trbv16 Trbv17 Trbv19 Trbv2 Trbv29 Trbv31 Trbv5 Trdmt1 Trdv1 Trdv2-1 Trdv5 Treh Trem1 Trem2 Trem3 Treml2
Treml4 Treml6 Trex1 Trex2 Trf Trgc1 Trgc4 Trgj4 Trgv1 Trgv3 Trgv5 Trgv7 Trh Trhde Triap1 Trib1 Trib2 Trib3 Tril Trim11 Trim12c Trim13 Trim14 Trim15 Trim16
Trim17 Trim2 Trim21 Trim23 Trim24 Trim25 Trim26 Trim27 Trim28 Trim29 Trim3 Trim30a Trim30b Trim30c Trim30d Trim32 Trim34a Trim35 Trim36 Trim37 Trim38 Trim39 Trim41 Trim43a Trim44
Trim45 Trim46 Trim47 Trim52 Trim54 Trim55 Trim56 Trim58 Trim59 Trim6 Trim60 Trim62 Trim63 Trim65 Trim66 Trim67 Trim68 Trim69 Trim7 Trim71 Trim72 Trim75 Trim8 Trim80 Trim9
Triml1 Triml2 Trio Triobp Trip10 Trip11 Trip12 Trip13 Trip4 Trip6 Triqk Trir Trit1 Trmo Trmt1 Trmt10a Trmt10b Trmt10c Trmt11 Trmt112 Trmt13 Trmt1l Trmt2a Trmt2b Trmt44
Trmt5 Trmt6 Trmt61a Trmt9b Trmu Trnau1ap Trnp1 Trnt1 Troap Trp53 Trp53bp1 Trp53bp2 Trp53i11 Trp53i13 Trp53inp1 Trp53inp2 Trp53rka Trp53rkb Trp53tg5 Trp73 Trpc2 Trpc3 Trpc4 Trpc4ap Trpc5os
Trpc6 Trpc7 Trpd52l3 Trpm1 Trpm2 Trpm3 Trpm4 Trpm5 Trpm6 Trpm7 Trpm8 Trps1 Trpt1 Trpv1 Trpv2 Trpv3 Trpv4 Trpv6 Trrap Trub1 Trub2 Try5 Tsacc Tsc1 Tsc2
Tsc22d1 Tsc22d2 Tsc22d3 Tsc22d4 Tsen15 Tsen2 Tsen34 Tsen54 Tsfm Tsg101 Tsga10 Tsga10ip Tshb Tshr Tshz1 Tshz2 Tshz3 Tsks Tsku Tsn Tsnax Tsnaxip1 Tspan1 Tspan11 Tspan12
Tspan13 Tspan14 Tspan15 Tspan17 Tspan18 Tspan2 Tspan3 Tspan31 Tspan32 Tspan33 Tspan4 Tspan5 Tspan6 Tspan8 Tspan9 Tspear Tspo Tspoap1 Tspyl1 Tspyl2 Tspyl3 Tspyl4 Tspyl5 Tsr1 Tsr2
Tsr3 Tssc4 Tssk3 Tssk5 Tssk6 Tst Tstd1 Tstd2 Tstd3 Ttbk2 Ttc1 Ttc12 Ttc13 Ttc14 Ttc16 Ttc17 Ttc19 Ttc21a Ttc21b Ttc22 Ttc23 Ttc23l Ttc24 Ttc27 Ttc28
Ttc29 Ttc3 Ttc32 Ttc33 Ttc34 Ttc36 Ttc38 Ttc39a Ttc39b Ttc39c Ttc39d Ttc4 Ttc41 Ttc5 Ttc6 Ttc7 Ttc7b Ttc8 Ttc9b Ttc9c Ttf1 Ttf2 Tti1 Tti2 Ttk
Ttl Ttll1 Ttll10 Ttll11 Ttll12 Ttll13 Ttll2 Ttll3 Ttll4 Ttll5 Ttll6 Ttll7 Ttll8 Ttll9 Ttn Ttpa Ttpal Ttr Ttyh1 Ttyh2 Ttyh3 Tub Tuba1a Tuba1b Tuba1c
Tuba3a Tuba4a Tuba8 Tubb1 Tubb2a Tubb2b Tubb3 Tubb4a Tubb4b Tubb5 Tubb6 Tubd1 Tube1 Tubg1 Tubg2 Tubgcp2 Tubgcp3 Tubgcp4 Tubgcp5 Tubgcp6 Tufm Tuft1 Tulp1 Tulp2 Tulp3
Tulp4 Tusc1 Tusc2 Tusc3 Tut1 Tut4 Tut7 Tvp23a Tvp23b Twf1 Twf2 Twist1 Twnk Twsg1 Txk Txlna Txlnb Txlng Txn1 Txn2 Txndc11 Txndc12 Txndc15 Txndc16 Txndc17
Txndc2 Txndc5 Txndc8 Txndc9 Txnip Txnl1 Txnl4a Txnl4b Txnrd1 Txnrd2 Txnrd3 Tyk2 Tymp Tyms Tyro3 Tyrobp Tyrp1 Tysnd1 Tyw1 Tyw2 Tyw3 Tyw5 Tzmp1 U2af1 U2af1l4
U2af2 U2surp U90926 Uaca Uap1 Uap1l1 Uba1 Uba2 Uba3 Uba5 Uba52 Uba6 Uba7 Ubac1 Ubac2 Ubald1 Ubald2 Ubap1 Ubap2 Ubap2l Ubash3a Ubash3b Ubb Ubc Ubd
Ube2a Ube2b Ube2c Ube2d1 Ube2d2a Ube2d2b Ube2d3 Ube2e1 Ube2e2 Ube2e3 Ube2f Ube2fb Ube2g1 Ube2g2 Ube2h Ube2i Ube2j1 Ube2j2 Ube2k Ube2l3 Ube2l6 Ube2m Ube2n Ube2o Ube2q1
Ube2q2 Ube2q2l Ube2ql1 Ube2r2 Ube2s Ube2t Ube2u Ube2v1 Ube2v2 Ube2w Ube2z Ube3a Ube3b Ube3c Ube3d Ube4a Ube4b Ubfd1 Ubiad1 Ubl3 Ubl4a Ubl4b Ubl5 Ubl7 Ublcp1
Ubn1 Ubn2 Ubox5 Ubp1 Ubqln1 Ubqln2 Ubqln3 Ubqln4 Ubr1 Ubr2 Ubr3 Ubr4 Ubr5 Ubr7 Ubtd1 Ubtd2 Ubtfl1 Ubxn1 Ubxn10 Ubxn11 Ubxn2a Ubxn2b Ubxn4 Ubxn6 Ubxn7
Ubxn8 Uchl1 Uchl3 Uchl4 Uchl5 Uck1 Uck2 Uckl1 Ucn Ucn3 Ucp1 Ucp2 Ucp3 Uevld Ufc1 Ufd1 Ufl1 Ufm1 Ufsp1 Ufsp2 Ugcg Ugdh Uggt1 Uggt2 Ugp2
Ugt1a1 Ugt1a10 Ugt1a5 Ugt1a6a Ugt1a6b Ugt1a8 Ugt1a9 Ugt2a1 Ugt2a3 Ugt2b1 Ugt2b34 Ugt2b35 Ugt2b36 Ugt2b5 Ugt3a1 Ugt3a2 Ugt8a Uhmk1 Uhrf1 Uhrf2 Uimc1 Ulbp1 Ulk1 Ulk2 Ulk3
Ulk4 Umad1 Umod Umps Unc119 Unc119b Unc13a Unc13b Unc13c Unc13d Unc45a Unc45b Unc50 Unc5a Unc5b Unc5c Unc5cl Unc5d Unc79 Unc93a Unc93a2 Unc93b1 Ung Unk Unkl
Uox Upb1 Upf1 Upf2 Upf3a Upf3b Upk1a Upk1b Upk2 Upk3b Upk3bl Upp1 Upp2 Uprt Uqcc1 Uqcc2 Uqcc3 Uqcc4 Uqcc5 Uqcc6 Uqcr10 Uqcr11 Uqcrb Uqcrc1 Uqcrc2
Uqcrfs1 Uqcrh Uqcrq Urad Urah Urb1 Urb2 Urgcp Uri1 Urm1 Uroc1 Urod Uros Usb1 Use1 Usf1 Usf2 Usf3 Ush1c Ush1g Ush2a Ushbp1 Uso1 Usp1 Usp10
Usp11 Usp12 Usp13 Usp14 Usp15 Usp16 Usp17la Usp17le Usp18 Usp19 Usp2 Usp20 Usp21 Usp22 Usp24 Usp25 Usp27x Usp28 Usp29 Usp3 Usp30 Usp31 Usp32 Usp33 Usp34
Usp35 Usp36 Usp37 Usp38 Usp39 Usp4 Usp40 Usp42 Usp43 Usp44 Usp45 Usp46 Usp47 Usp48 Usp49 Usp5 Usp50 Usp53 Usp54 Usp6nl Usp8 Usp9x Uspl1 Ust Utf1
Utp11 Utp14a Utp14b Utp15 Utp18 Utp20 Utp23 Utp25 Utp3 Utp4 Utp6 Utrn Uts2 Uts2b Uty Uvrag Uvssa Uxs1 Uxt Vac14 Vamp1 Vamp2 Vamp3 Vamp4 Vamp5
Vamp8 Vamp9 Vangl1 Vangl2 Vapa Vapb Vars1 Vars2 Vash1 Vash2 Vasn Vasp Vat1 Vat1l Vav1 Vav2 Vav3 Vax1 Vax2 Vbp1 Vcam1 Vcan Vcf1 Vcf2 Vcl
Vcp Vcpip1 Vcpkmt Vdac1 Vdac2 Vdac3 Vdr Vegfa Vegfb Vegfc Vegfd Veph1 Vezf1 Vezt Vgf Vgll1 Vgll3 Vgll4 Vhl Vil1 Vill Vim Vipas39 Vipr1 Vipr2
Virma Vit Vkorc1 Vkorc1l1 Vldlr Vma12 Vma21 Vma22 Vmac Vmn1r1 Vmn1r178 Vmn1r179 Vmn1r188 Vmn1r191 Vmn1r192 Vmn1r203 Vmn1r210 Vmn1r213 Vmn1r214 Vmn1r215 Vmn1r217 Vmn1r219 Vmn1r220 Vmn1r222 Vmn1r229
Vmn1r23 Vmn1r230 Vmn1r232 Vmn1r235 Vmn1r236 Vmn1r27 Vmn1r33 Vmn1r39 Vmn1r4 Vmn1r41 Vmn1r45 Vmn1r50 Vmn1r51 Vmn1r52 Vmn1r54 Vmn1r55 Vmn1r65 Vmn1r67 Vmn1r69 Vmn1r78 Vmn1r82 Vmn1r87 Vmn2r1 Vmn2r103 Vmn2r109
Vmn2r13 Vmn2r14 Vmn2r17 Vmn2r2 Vmn2r22 Vmn2r23 Vmn2r28 Vmn2r3 Vmn2r53 Vmn2r7 Vmn2r72 Vmn2r82 Vmn2r83 Vmn2r95 Vmp1 Vnn3 Vopp1 Vpreb1a Vpreb3 Vps11 Vps13a Vps13b Vps13c Vps13d Vps16
Vps18 Vps25 Vps26a Vps26b Vps26c Vps28 Vps29 Vps33a Vps33b Vps35 Vps35l Vps36 Vps37a Vps37b Vps37c Vps37d Vps39 Vps41 Vps45 Vps4a Vps4b Vps50 Vps51 Vps52 Vps53
Vps54 Vps72 Vps8 Vps9d1 Vrk1 Vrk2 Vrk3 Vrtn Vsig10 Vsig8 Vsir Vsnl1 Vstm4 Vstm5 Vsx2 Vta1 Vtcn1 Vti1a Vti1b Vtn Vwa1 Vwa2 Vwa3a Vwa3b Vwa5a
Vwa5b1 Vwa5b2 Vwa7 Vwa8 Vwc2 Vwc2l Vwf Vxn Wac Wap Wapl Wars1 Wars2 Was Wasf1 Wasf2 Washc1 Washc2 Washc3 Washc4 Washc5 Wasl Wbp1 Wbp11 Wbp1l
Wbp2 Wbp4 Wdcp Wdfy1 Wdfy2 Wdfy3 Wdfy4 Wdhd1 Wdpcp Wdr1 Wdr11 Wdr12 Wdr13 Wdr17 Wdr18 Wdr19 Wdr20 Wdr24 Wdr25 Wdr26 Wdr27 Wdr3 Wdr31 Wdr33 Wdr35
Wdr36 Wdr37 Wdr38 Wdr4 Wdr41 Wdr43 Wdr44 Wdr45 Wdr45b Wdr46 Wdr47 Wdr48 Wdr49 Wdr5 Wdr53 Wdr54 Wdr55 Wdr59 Wdr5b Wdr6 Wdr62 Wdr64 Wdr7 Wdr70 Wdr72
Wdr73 Wdr74 Wdr75 Wdr76 Wdr77 Wdr81 Wdr82 Wdr83 Wdr83os Wdr86 Wdr89 Wdr90 Wdr91 Wdr93 Wdr95 Wdsub1 Wdtc1 Wee1 Wee2 Wfdc1 Wfdc11 Wfdc12 Wfdc13 Wfdc15a Wfdc15b
Wfdc16 Wfdc17 Wfdc18 Wfdc2 Wfdc21 Wfdc3 Wfdc5 Wfdc6a Wfdc6b Wfdc8 Wfdc9 Wfikkn1 Wfikkn2 Wfs1 Whamm Whr1 Whrn Wif1 Wipf1 Wipf2 Wipf3 Wipi1 Wipi2 Wiz Wls
Wnk1 Wnk2 Wnk3 Wnk4 Wnt1 Wnt10a Wnt10b Wnt11 Wnt16 Wnt2 Wnt2b Wnt3 Wnt4 Wnt5a Wnt5b Wnt6 Wnt7a Wnt7b Wnt8a Wnt8b Wnt9a Wnt9b Wrap53 Wrap73 Wrn
Wrnip1 Wsb1 Wsb2 Wscd1 Wscd2 Wtap Wtip Wwc1 Wwc2 Wwox Wwp1 Wwp2 Wwtr1 Xab2 Xaf1 Xbp1 Xcr1 Xdh Xiap Xirp1 Xirp2 Xk Xkr4 Xkr5 Xkr6
Xkr7 Xkr8 Xkr9 Xndc1 Xntrpc Xpa Xpc Xpnpep1 Xpnpep2 Xpnpep3 Xpo1 Xpo4 Xpo5 Xpo6 Xpo7 Xpot Xpr1 Xrcc1 Xrcc2 Xrcc3 Xrcc4 Xrcc5 Xrcc6 Xrn1 Xrn2
Xrra1 Xtbd1 Xxylt1 Xylt1 Xylt2 Yae1d1 Yaf2 Yap1 Yars1 Yars2 Ybey Ybx1 Ybx2 Ybx3 Ydjc Yeats2 Yeats4 Yes1 Yif1a Yif1b Yipf1 Yipf2 Yipf3 Yipf4 Yipf5
Yipf6 Yipf7 Yjefn3 Yju2 Yju2b Ykt6 Ylpm1 Yme1l1 Yod1 Ypel1 Ypel2 Ypel3 Ypel4 Ypel5 Yrdc Ythdc1 Ythdf1 Ythdf2 Ythdf3 Ywhab Ywhae Ywhag Ywhah Ywhaq Ywhaz
Yy1 Yy2 Zan Zap70 Zar1 Zar1l Zbbx Zbed3 Zbed4 Zbed6 Zbp1 Zbtb1 Zbtb10 Zbtb11 Zbtb12 Zbtb14 Zbtb16 Zbtb17 Zbtb18 Zbtb2 Zbtb20 Zbtb21 Zbtb22 Zbtb24 Zbtb25
Zbtb26 Zbtb3 Zbtb32 Zbtb33 Zbtb34 Zbtb35 Zbtb37 Zbtb38 Zbtb39 Zbtb4 Zbtb40 Zbtb41 Zbtb42 Zbtb43 Zbtb44 Zbtb45 Zbtb46 Zbtb47 Zbtb48 Zbtb49 Zbtb5 Zbtb6 Zbtb7a Zbtb7b Zbtb7c
Zbtb8a Zbtb8os Zbtb9 Zc2hc1a Zc2hc1c Zc3h10 Zc3h11a Zc3h11d Zc3h12a Zc3h12b Zc3h12c Zc3h12d Zc3h13 Zc3h14 Zc3h15 Zc3h18 Zc3h3 Zc3h4 Zc3h6 Zc3h7a Zc3h7b Zc3h8 Zc3hav1 Zc3hav1l Zc3hc1
Zc4h2 Zcchc10 Zcchc14 Zcchc17 Zcchc2 Zcchc24 Zcchc3 Zcchc4 Zcchc7 Zcchc8 Zcchc9 Zcrb1 Zcwpw1 Zdbf2 Zdhhc1 Zdhhc11 Zdhhc12 Zdhhc13 Zdhhc14 Zdhhc15 Zdhhc16 Zdhhc17 Zdhhc18 Zdhhc19 Zdhhc2
Zdhhc20 Zdhhc21 Zdhhc22 Zdhhc23 Zdhhc24 Zdhhc3 Zdhhc4 Zdhhc5 Zdhhc6 Zdhhc7 Zdhhc8 Zdhhc9 Zeb1 Zeb2 Zer1 Zfand1 Zfand2a Zfand2b Zfand3 Zfand4 Zfand5 Zfand6 Zfas1 Zfat Zfc3h1
Zfhx2 Zfhx3 Zfhx4 Zfp1 Zfp1003 Zfp1005 Zfp1006 Zfp1008 Zfp101 Zfp105 Zfp106 Zfp108 Zfp109 Zfp11 Zfp110 Zfp111 Zfp112 Zfp113 Zfp114 Zfp119a Zfp119b Zfp12 Zfp120 Zfp128 Zfp13
Zfp141 Zfp142 Zfp143 Zfp146 Zfp148 Zfp157 Zfp160 Zfp169 Zfp174 Zfp180 Zfp182 Zfp184 Zfp185 Zfp189 Zfp2 Zfp202 Zfp207 Zfp212 Zfp213 Zfp217 Zfp219 Zfp229 Zfp235 Zfp236 Zfp239
Zfp24 Zfp248 Zfp251 Zfp26 Zfp260 Zfp263 Zfp266 Zfp267 Zfp268 Zfp27 Zfp273 Zfp275 Zfp276 Zfp277 Zfp28 Zfp280b Zfp280c Zfp280d Zfp281 Zfp282 Zfp286 Zfp287 Zfp292 Zfp296 Zfp3
Zfp30 Zfp300 Zfp316 Zfp318 Zfp319 Zfp322a Zfp324 Zfp326 Zfp329 Zfp334 Zfp335 Zfp341 Zfp345 Zfp346 Zfp35 Zfp352 Zfp354a Zfp354b Zfp354c Zfp358 Zfp36 Zfp362 Zfp365 Zfp366 Zfp367
Zfp369 Zfp36l1 Zfp36l2 Zfp37 Zfp382 Zfp383 Zfp384 Zfp385b Zfp385c Zfp386 Zfp39 Zfp395 Zfp397 Zfp398 Zfp40 Zfp407 Zfp408 Zfp41 Zfp410 Zfp414 Zfp418 Zfp420 Zfp422 Zfp423 Zfp426
Zfp428 Zfp429 Zfp438 Zfp442 Zfp444 Zfp446 Zfp449 Zfp451 Zfp454 Zfp455 Zfp456 Zfp457 Zfp458 Zfp459 Zfp46 Zfp462 Zfp467 Zfp472 Zfp473 Zfp488 Zfp493 Zfp503 Zfp507 Zfp51 Zfp511
Zfp512 Zfp512b Zfp513 Zfp516 Zfp518a Zfp518b Zfp521 Zfp523 Zfp524 Zfp526 Zfp53 Zfp532 Zfp536 Zfp54 Zfp541 Zfp551 Zfp553 Zfp558 Zfp560 Zfp563 Zfp566 Zfp568 Zfp57 Zfp574 Zfp575
Zfp579 Zfp58 Zfp580 Zfp583 Zfp592 Zfp593 Zfp595 Zfp597 Zfp598 Zfp599 Zfp60 Zfp605 Zfp606 Zfp607b Zfp608 Zfp609 Zfp61 Zfp612 Zfp617 Zfp618 Zfp619 Zfp62 Zfp622 Zfp623 Zfp628
Zfp629 Zfp637 Zfp638 Zfp639 Zfp64 Zfp641 Zfp644 Zfp646 Zfp648 Zfp65 Zfp652 Zfp653 Zfp654 Zfp655 Zfp658 Zfp661 Zfp663 Zfp664 Zfp667 Zfp668 Zfp672 Zfp677 Zfp68 Zfp683 Zfp687
Zfp688 Zfp689 Zfp69 Zfp691 Zfp692 Zfp696 Zfp697 Zfp7 Zfp703 Zfp704 Zfp706 Zfp707 Zfp708 Zfp709 Zfp710 Zfp712 Zfp715 Zfp719 Zfp72 Zfp729a Zfp729b Zfp735 Zfp738 Zfp74 Zfp740
Zfp746 Zfp747 Zfp747l1 Zfp748 Zfp758 Zfp759 Zfp760 Zfp763 Zfp764 Zfp764l1 Zfp768 Zfp770 Zfp771 Zfp772 Zfp773 Zfp777 Zfp78 Zfp784 Zfp786 Zfp787 Zfp788 Zfp790 Zfp791 Zfp799 Zfp800
Zfp804b Zfp808 Zfp809 Zfp81 Zfp810 Zfp811 Zfp819 Zfp82 Zfp820 Zfp821 Zfp825 Zfp827 Zfp830 Zfp839 Zfp84 Zfp846 Zfp85 Zfp850 Zfp865 Zfp866 Zfp867 Zfp868 Zfp87 Zfp871 Zfp872
Zfp874a Zfp874b Zfp879 Zfp882 Zfp9 Zfp90 Zfp91 Zfp92 Zfp93 Zfp930 Zfp932 Zfp933 Zfp935 Zfp936 Zfp937 Zfp938 Zfp94 Zfp940 Zfp941 Zfp942 Zfp943 Zfp944 Zfp945 Zfp946 Zfp948
Zfp949 Zfp950 Zfp951 Zfp952 Zfp953 Zfp954 Zfp956 Zfp957 Zfp958 Zfp959 Zfp960 Zfp961 Zfp963 Zfp964 Zfp970 Zfp971 Zfp974 Zfp975 Zfp976 Zfp981 Zfp982 Zfp984 Zfp985 Zfp988 Zfp990
Zfp994 Zfp995 Zfp998 Zfpl1 Zfpm1 Zfpm2 Zfr Zfr2 Zfx Zfyve1 Zfyve16 Zfyve19 Zfyve21 Zfyve26 Zfyve27 Zfyve28 Zfyve9 Zg16 Zgpat Zgrf1 Zhx1 Zhx2 Zhx3 Zic4 Zic5
Zik1 Zim1 Zkscan1 Zkscan14 Zkscan16 Zkscan17 Zkscan2 Zkscan3 Zkscan4 Zkscan5 Zkscan6 Zkscan7 Zkscan8 Zmat1 Zmat2 Zmat3 Zmat4 Zmat5 Zmiz1 Zmiz2 Zmpste24 Zmym1 Zmym2 Zmym3 Zmym4
Zmym5 Zmym6 Zmynd10 Zmynd11 Zmynd12 Zmynd15 Zmynd19 Zmynd8 Znfx1 Zng1 Znhit1 Znhit2 Znhit3 Znhit6 Znrd2 Znrf1 Znrf2 Znrf3 Znrf4 Zp1 Zp2 Zp3 Zpbp Zpbp2 Zpld2
Zpr1 Zranb1 Zranb2 Zranb3 Zrsr2 Zrsr2-ps1 Zscan10 Zscan12 Zscan2 Zscan20 Zscan21 Zscan22 Zscan25 Zscan26 Zscan29 Zscan30 Zscan5b Zswim1 Zswim2 Zswim3 Zswim4 Zswim5 Zswim6 Zswim7 Zswim8
Zswim9 Zup1 Zw10 Zwilch Zwint Zxdc Zyg11a Zyg11b Zyx Zzef1 Zzz3
